Organism: Drosophila melanogaster
Source: FlyBase phenotype annotations (phenotypic class, or the anatomical structure affected)

Genes whose perturbation gives this phenotype (1):
- Nrg (Neuroglian): Nrg<l10> (heat sensitive) PMID:9058324

Phenotype: abdominal 4 lateral trichoid sensillum lh2
Any abdominal lateral trichoid sensillum lh2 (FBbt:00002847) that is part of some abdominal segment 4 (FBbt:00000025).
Identifier: FBbt:00002851
Synonyms: abdominal 4 lateral sensillum trichodeum lh2
Parent terms: is a abdominal lateral trichoid sensillum lh2; part of larval abdominal segment 4
